negative regulation of type 2 immune response
Macaca mulatta, Gene Ontology annotations

Any process that stops, prevents, or reduces the frequency, rate, or extent of a type 2 immune response.

Identifier: GO:0002829
Synonyms: down regulation of type 2 immune response; down-regulation of type 2 immune response; downregulation of type 2 immune response
Parent terms: is a regulation of type 2 immune response; is a negative regulation of immune response
Regulates: negatively regulates type 2 immune response
Child terms with annotated genes: negative regulation of T-helper 2 cell differentiation (3); negative regulation of T-helper 2 cell cytokine production (3)
Aspect: biological process
Evidence codes: IBA biological aspect of ancestor; IEA electronic annotation

Genes annotated directly (4):
- ARG2 (arginase 2): involved in, IEA
- CCR2 (C-C motif chemokine receptor 2): involved in, IEA
- IFNL1 (interferon lambda 1): involved in, IEA
- IL27RA (interleukin 27 receptor subunit alpha): involved in, IBA

Further genes annotated to more specific terms (6):
ANXA1, TBX21, IFNB1, ARG1, ASCL2, SOCS5
